GO term: nuclear division
Species: Gallus gallus
Database: Gene Ontology annotations
Description: The division of a cell nucleus into two nuclei, with DNA and other nuclear contents distributed between the daughter nuclei.
Identifier: GO:0000280
Parent terms: is a organelle fission
Child terms with annotated genes: meiotic nuclear division (86); mitotic nuclear division (107)
Aspect: biological process
Evidence codes: IEA electronic annotation

Genes annotated directly (3):
- ESPL1 (extra spindle pole bodies like 1, separase): involved in, IEA
- TTK (TTK protein kinase): involved in, IEA
- WAPL (WAPL cohesin release factor): involved in, IEA

Further genes annotated to more specific terms (185):
A0A8V0XL70, A0A8V0XNL9, A0A8V0Z9W4, A0A8V0ZMC9, A0A8V0ZUU8, A0A8V1A9M9, A0A8V1AD62, AAAS, ABRAXAS1, ABRAXAS2, AKAP8, AKAP8L, ANKLE2, ARHGEF10, ASZ1, ATM, AURKB, BCCIP, BECN1, BRCA2, BRIP1, BROX, C1orf146, CCDC36, CCDC61,
CCDC66, CDC23, CDCA8, CDCA9, CDT1, CENPC, CENPE, CENPI, CENPS, CENPX, CEP192, CHAMP1, CHMP1B, CHMP2A, CHMP2B, CHMP3, CHMP4B, CHMP4C, CHMP5, CHMP7, CLASP2, CNTD1, CTDP1, CUL3, DCAF13,
DCTN2, DDB1, DIS3L2, DMC1, EME1, EME2, EML3, ERCC4, FANCD2, FANCM, FBXO47, FIGNL1, FIRRM, GOLGA2, H3-3B, HORMAD1, HORMAD2, HSF2BP, HSF5, INCENP, INCENPL, INO80, KIF11, KIF14, KIF18A,
KIF18B, KIF20B, KIF23, KIF2A, KIF4B, KLHDC8B, KLHL22, KNSTRN, KNTC1, LOC101747338, LOC107057197, LOC121107213, LOC121107214, LOC424111, LOC429032, LOC769510, LSM14A, M1AP, MAEL, MAJIN, MAP10, MAPRE1, MEI1, MEI4, MEIKIN,
MEIOC, MIS12, MND1, MZT1, NAIF1, NCAPD2, NCAPD3, NCAPG, NCAPG2, NCAPH, NCAPH2, NDC80, NDE1, NDEL1, NSL1, NUDC, NUF2, NUP62CL, NUSAP1, ORC4, PHF13, PIBF1, PINX1, PLK1, PPP2R2D,
PRC1, PRICKLE1, PSMC3IP, PTEN, PTTG2, RAB11A, RAB24, RACGAP1, RAD51, RAD51C, RAD51D, RAD54B, RAD54L, RAN, RBM46, RMI1, RNF212, RRS1, SEH1L, SGF29, SGO1, SGO2, SHOC1, SKA3, SLX4,
SMC2, SMC3, SMC4, SNRNP200, SPAST, SPATA22, SPDL1, SPICE1, SPIRE1, SPIRE1L, SPIRE2, SPO11, STAG2, SUN1, SYCE2, SYCE3, SYCP1, TDRD9, TERB1, TESMIN, TEX11, TEX14, TOP2A, TOP2B, TPX2,
TRIP13, UHRF1, USP16, VPS4A, VPS4B, WASHC5, WEE2, WRAP73, ZNF207, ZW10
